# WP_MICRORNA_FOR_TARGETING_CANCER_GROWTH_AND_VASCULARIZATION_IN_GLIOBLASTOMA

Organism: Homo sapiens
Source: MSigDB 2026.2.Hs, WikiPathways

MicroRNA for targeting cancer growth and vascularization in glioblastoma

Members (8):
- HES1 (hes family bHLH transcription factor 1)
- HEY1 (hes related family bHLH transcription factor with YRPW motif 1)
- HIF1A (hypoxia inducible factor 1 subunit alpha)
- HIF1AN (hypoxia inducible factor 1 subunit alpha inhibitor)
- MIR31 (microRNA 31)
- VEGFA (vascular endothelial growth factor A)
- VEGFB (vascular endothelial growth factor B)
- VEGFC (vascular endothelial growth factor C)

Exact source: WP3593
